phosphoglycerate kinase activity
Gallus gallus, Gene Ontology annotations

Catalysis of the reaction: 3-phospho-D-glycerate + ATP = 3-phospho-D-glyceroyl phosphate + ADP + H+.

Identifier: GO:0004618
Parent terms: is a kinase activity; is a phosphotransferase activity, carboxyl group as acceptor
Aspect: molecular function
Evidence codes: IBA biological aspect of ancestor; IEA electronic annotation; ISS sequence or structural similarity; TAS traceable author statement

Genes annotated directly (1):
- PGK2 (phosphoglycerate kinase 2): enables, TAS; IEA; ISS; IBA
